ABplppaapaa
Caenorhabditis elegans, WormBase anatomy annotations

embryonic cell

Identifier: WBbt:0006443
Parent terms: is a apoptotic cell; is a embryonic cell

Genes expressed here (4):
- ten-1 (EGF-like domain-containing protein;Teneurin-1;Tox-GHH domain-containing protein): WBPaper00025239
- elt-6 (Transcription factor elt-6): WBPaper00004833
- hcp-3 (Histone H3-like centromeric protein hcp-3): uncertain, WBPaper00005281
- egl-18 (Putative transcription factor egl-18): WBPaper00004833
